NUDT17
Homo sapiens, miEAA, NPInter mature

microRNAs (7):
- hsa-miR-152-3p
- hsa-miR-199a-5p
- hsa-miR-199b-5p
- hsa-miR-3184-3p
- hsa-miR-423-5p
- hsa-miR-532-3p
- hsa-miR-874-3p
